Megascapheus townsendii: curated Gene Ontology annotations
Source: UniProt-GOA
Evidence codes: ISS sequence or structural similarity

mitochondrial inner membrane (cellular component, GO:0005743)
- MT-CYB (Cytochrome b): located in, ISS
